# negative regulation of necrotic cell death

Organism: Homo sapiens
Source: miEAA, miRPathDB GO Biological process mature

microRNAs (1):
hsa-miR-34a-5p
